cystinosis
Rattus norvegicus, Alliance of Genome Resources disease annotations

A lysosomal storage disease characterized by the abnormal accumulation of cystine in the lysosomes. It follows an autosomal recessive inheritance pattern and that has material basis in mutations in the CTNS gene, located on chromosome 17.

Identifier: DOID:1064
Synonyms: CTNS; cystine diatheses; Cystine Diathesis; Cystine Disease; cystine diseases; Cystine Storage Disease
Parent terms: is a autosomal recessive disease; is a lysosomal storage disease
Evidence codes: IEA electronic annotation; IMP mutant phenotype

Associated genes (3):
- Cdk6 (cyclin-dependent kinase 6): implicated via orthology, IEA based on CAK1 (Sce)
- Cdk4 (cyclin-dependent kinase 4): implicated via orthology, IEA based on CAK1 (Sce)
- Ctns (cystinosin, lysosomal cystine transporter): implicated via orthology, IEA based on CTNS (Hsa); IEA based on CTNS (Hsa), Ctns (Mmu), ERS1 (Sce), ctns (Dre), ctns-1 (Cel) | implicated, IMP PMID:35695380
